carbohydrate binding
Homo sapiens, Gene Ontology annotations

Binding to a carbohydrate, which includes monosaccharides, oligosaccharides and polysaccharides as well as substances derived from monosaccharides by reduction of the carbonyl group (alditols), by oxidation of one or more hydroxy groups to afford the corresponding aldehydes, ketones, or carboxylic acids, or by replacement of one or more hydroxy group(s) by a hydrogen atom. Cyclitols are generally not regarded as carbohydrates.

Identifier: GO:0030246
Synonyms: sugar binding
Parent terms: is a binding
Child terms with annotated genes: polysaccharide binding (27); monosaccharide binding (67); oligosaccharide binding (14); calcium-dependent carbohydrate binding (1)
Aspect: molecular function
Evidence codes: EXP inferred from experiment; IBA biological aspect of ancestor; IDA direct assay; IEA electronic annotation; IMP mutant phenotype; IPI physical interaction; ISS sequence or structural similarity; NAS non-traceable author statement; TAS traceable author statement

Genes annotated directly (42):
- FCN3 (ficolin 3): enables, TAS PMID:9694814
- CLEC11A (C-type lectin domain containing 11A): enables, NAS PMID:9705843
- GAL3ST3 (galactose-3-O-sulfotransferase 3): enables, NAS PMID:11323440
- CLEC2B (C-type lectin domain family 2 member B): enables, TAS PMID:9038101
- REG3A (regenerating family member 3 alpha): enables, TAS PMID:1325291; IEA
- LGALS4 (galectin 4): enables, TAS PMID:9162064; IEA; IBA
- SORD (sorbitol dehydrogenase): enables, NAS PMID:12962626
- CLEC4A (C-type lectin domain family 4 member A): enables, IDA PMID:27015765; IBA
- EPM2A (EPM2A glucan phosphatase, laforin): enables, IDA PMID:25538239; IEA
- PTN (pleiotrophin): enables, EXP PMID:26896299
- SIGLEC1 (sialic acid binding Ig like lectin 1): enables, NAS PMID:11133773
- CLEC4E (C-type lectin domain family 4 member E): enables, TAS PMID:10528209; IBA
- CLEC10A (C-type lectin domain containing 10A): enables, TAS PMID:8598452
- SIGLEC8 (sialic acid binding Ig like lectin 8): enables, TAS PMID:10625619
- AMBP (alpha-1-microglobulin/bikunin precursor): enables, EXP PMID:7513643
- CD34 (CD34 molecule): enables, IDA PMID:15249540
- ZP3 (zona pellucida glycoprotein 3): enables, IDA PMID:19246320
- CD209 (CD209 molecule): enables, NAS PMID:11337487
- CLEC7A (C-type lectin domain containing 7A): enables, IDA PMID:11567029
- CLEC4M (C-type lectin domain family 4 member M): enables, NAS PMID:11337487
- LGALS7 (galectin 7): enables, TAS PMID:7534301; IEA; IBA
- SFTPD (surfactant protein D): enables, TAS PMID:10485905; TAS PMID:1339284
- LMAN2 (lectin, mannose binding 2): enables, IDA PMID:23701871
- LGALS3 (galectin 3): enables, EXP PMID:28973299; TAS PMID:9162064; IEA
- CLEC6A (C-type lectin domain containing 6A): enables, IDA PMID:28652405; ISS; IBA; IEA
- LGALS8 (galectin 8): enables, IDA PMID:22246324; TAS PMID:8692978; IEA; IBA
- CLEC3A (C-type lectin domain family 3 member A): enables, TAS PMID:10524194
- SIGLEC7 (sialic acid binding Ig like lectin 7): enables, TAS PMID:10567377
- ITIH1 (inter-alpha-trypsin inhibitor heavy chain 1): enables, EXP PMID:7513643
- COL9A1 (collagen type IX alpha 1 chain): enables, EXP PMID:15047691; IMP PMID:15047691; IPI with ChEBI:28304 PMID:15047691; IPI with ChEBI:28304 PMID:17553797
- SIGLEC9 (sialic acid binding Ig like lectin 9): enables, NAS PMID:10801860
- C4B (complement C4B (Chido/Rodgers blood group)): enables, IDA PMID:2395880
- KRT1 (keratin 1): enables, IPI with MBL2 PMID:11549596
- SOST (sclerostin): enables, EXP PMID:19208630
- CD207 (CD207 molecule): enables, IDA PMID:20026605; IBA; IEA
- KLRG1 (killer cell lectin like receptor G1): enables, TAS PMID:9765598; IEA
- SELL (selectin L): enables, TAS PMID:10747985
- PRG2 (proteoglycan 2, pro eosinophil major basic protein): enables, TAS PMID:1565101
- MLEC (malectin): enables, IEA; ISS
- LGALS9 (galectin 9): enables, IDA PMID:18977853; IEA; IBA
- CALR (calreticulin): enables, TAS PMID:15474971; IEA
- KLRB1 (killer cell lectin like receptor B1): enables, TAS PMID:8077657

Genes annotated directly: enables, IEA; IBA (9):
CLC, GRIFIN, LGALS13, LGALS14, LGALS16, LGALS2, LGALS9B, LGALS9C, LGALSL

Genes annotated directly: enables, IEA (42):
- ADGRL1 (adhesion G protein-coupled receptor L1)
- ADGRL2 (adhesion G protein-coupled receptor L2)
- ADGRL3 (adhesion G protein-coupled receptor L3)
- AGL (amylo-alpha-1,6-glucosidase and 4-alpha-glucanotransferase)
- CD24 (CD24 molecule)
- CDIPT (CDP-diacylglycerol--inositol 3-phosphatidyltransferase)
- CNTN1 (contactin 1)
- CNTN2 (contactin 2)
- EMC7 (ER membrane protein complex subunit 7)
- EVA1C (eva-1 homolog C)
- FBXO2 (F-box protein 2)
- FBXO6 (F-box protein 6)
- G6PD (glucose-6-phosphate dehydrogenase)
- GAA (alpha glucosidase)
- GALM (galactose mutarotase)
- GANAB (glucosidase II alpha subunit)
- GANC (glucosidase alpha, neutral C)
- GPCPD1 (glycerophosphocholine phosphodiesterase 1)
- H6PD (hexose-6-phosphate dehydrogenase/glucose 1-dehydrogenase)
- HEXB (hexosaminidase subunit beta)
- IL2 (interleukin 2)
- LGALS1 (galectin 1)
- LGALS12 (galectin 12)
- MAN2A1 (mannosidase alpha class 2A member 1)
- MAN2A2 (mannosidase alpha class 2A member 2)
- MAN2B1 (mannosidase alpha class 2B member 1)
- MAN2B2 (mannosidase alpha class 2B member 2)
- MAN2C1 (mannosidase alpha class 2C member 1)
- MGAM (maltase-glucoamylase)
- MGAM2 (maltase-glucoamylase 2 (putative))
- NECTIN1 (nectin cell adhesion molecule 1)
- NOMO1 (NODAL modulator 1)
- NOMO2 (NODAL modulator 2)
- NOMO3 (NODAL modulator 3)
- PGD (phosphogluconate dehydrogenase)
- PKD1L2 (polycystin 1 like 2 (gene/pseudogene))
- REG3G (regenerating family member 3 gamma)
- REG4 (regenerating family member 4)
- RPIA (ribose 5-phosphate isomerase A)
- SI (sucrase-isomaltase)
- STBD1 (starch binding domain 1)
- TALDO1 (transaldolase 1)

Genes annotated directly: enables, IBA (6):
CLEC4C, CLEC4D, CLEC4F, CLEC4G, FCER2, GUSB

Complexes and other annotated entities (11):
- CL-LK-MASP1 lectin-protease complex: enables, IPI PMID:25912189
- CL-LK-MASP2 lectin-protease complex: enables, IPI PMID:25912189
- FCN1-MASP1 lectin-protease complex: enables, IPI PMID:16116205
- FCN1-MASP2 lectin-protease complex: enables, IPI PMID:16116205
- FCN2-MASP1 lectin-protease complex: enables, IPI PMID:17215869
- FCN2-MASP2 lectin-protease complex: enables, IPI PMID:17215869
- FCN3-MASP1 lectin-protease complex: enables, IPI PMID:17215869
- FCN3-MASP2 lectin-protease complex: enables, IPI PMID:17215869
- Galectin-1 complex: enables, IPI PMID:15476813
- MBL2-MASP1 lectin-protease complex: enables, IDA PMID:22966085
- MBL2-MASP2 lectin-protease complex: enables, IDA PMID:22966085

Further genes annotated to more specific terms (78):
ACR, ALDOA, ALDOB, ALPK1, ASGR1, ASGR2, CHID1, CLEC17A, CLEC18A, CLEC18B, CLEC18C, CLN5, COLEC10, COLEC11, COLEC12, EGLN1, EGLN2, EGLN3, ENDOU, ENG, ENPP1, ENPP2, FBP1, FCN2, FUOM,
GALK1, GCK, GPI, GYS1, HK1, HK2, HK3, HKDC1, HLA-DRA, HLA-DRB1, IGF2R, ITLN1, ITLN2, KHK, LMAN1, LMAN1L, LMAN2L, LOXL2, MBL2, MRC1, OGFOD1, OGFOD2, OGFOD3, P3H1, P3H2,
P3H3, P4HA1, P4HA2, P4HA3, P4HTM, PFKL, PFKM, PHYH, PKLR, PLOD1, PLOD2, PLOD3, PPP1R3A, PPP1R3B, PPP1R3C, PPP1R3D, PPP1R3E, PPP1R3F, PPP1R3G, PRG4, PTX3, PYGL, SELE, SELP, SLC2A3,
SLC2A5, SLC2A8, VTN
